Disease: Muenke syndrome
Species: Xenopus tropicalis
Database: Alliance of Genome Resources disease annotations
Description: A craniosyntosis characterized by autosomal dominant inheritance, uni- or bicoronal synostosis, macrocephaly, midfacial hypoplasia, and developmental delay that has material basis in a pro250 to agr (P250R) heterozygous mutation in the FGFR3 gene on chromosome 4p16.3.
Identifier: DOID:0060703
Synonyms: FGFR3-associated coronal synostosis; FGFR3-related craniosynostosis; MNKES; Muenke nonsyndromic coronal craniosynostosis; syndrome of coronal craniosynostosis
Parent terms: is a autosomal dominant disease; is a syndrome; is a craniosynostosis
Evidence codes: IEA electronic annotation

Associated genes (1):
- fgfr3 (fibroblast growth factor receptor 3 (achondroplasia, thanatophoric dwarfism)): implicated via orthology, IEA based on FGFR3 (Hsa), Fgfr3 (Mmu)
